Organism: Caenorhabditis elegans
Source: WormEnrichr library GO Biological Process GeneRIF
Set type: genes linked to the term through PubMed papers that mention both

Genes (36):
aptf-2, aptf-4, ccm-3, cdk-1, cdk-8, cec-4, coel-1, egl-19, egl-5, gck-1, glh-1, glp-1, hlh-1, hlh-2, hlh-3, hsp-12.2, hsp-90, lim-4, lin-12, lin-39, mab-5, madd-2, madd-4, mom-2, nfm-1,
pgl-1, slo-1, slo-2, spd-2, spon-1, sup-12, unc-119, unc-2, unc-40, unc-55, unc-62

Gene set: muscle cell differentiation (GO:0042692)
